Organism: Xenopus laevis
Source: Xenbase phenotype annotations

Genes whose perturbation gives this phenotype (2):
- tyr.L (tyrosinase L homeolog): CRISPR PMID:25897376
- tyr.S (tyrosinase S homeolog): CRISPR PMID:25897376

Phenotype: decreased pigmentation in the epidermis
Decreased or loss of pigmentation of epidermis.
Identifier: XPO:0141342
Synonyms: epidermis hypopigmentation; loss of pigment in the epidermis
